MPO Gene-Phenotype Associations
Organism: Mus musculus (genes given as human orthologs)
Source: Harmonizome
observed phenotypes of transgenic mice collected from mouse phenotyping studies

## increased cranial neural crest cell apoptosis
increased number of cranial neural crest cells (NCCs) undergoing programmed cell death (Mammalian Phenotype Ontology, MP_0012761)
Genes: EFNB2, FOXI3

## abnormal pectoral muscle morphology
any structural anomaly of the two muscles that make up the upper and fore part of the chest that adduct and rotate the arm and lift the ribs (Mammalian Phenotype Ontology, MP_0003346)
Genes: FST, INHBA, INHBB

## duodenal lesions
focal pathological changes characterized by alteration in the size, shape and organization of the cellular components of the duodenum epithelium tissue (Mammalian Phenotype Ontology, MP_0002580)
Genes: CA9

## increased bronchoconstrictive response
enhanced or greater than expected bronchoconstrictive response to provocation challenge with lipopolysaccharide, bradykinin, histamine or other antigen/allergen or agent, often measured by plethysmography (Mammalian Phenotype Ontology, MP_0012124)
Genes: AQP5, CHRM1, PTGS1

## increased pancreatic beta cell proliferation
increase in the ability of the cells that secrete insulin and are located towards the center of the islets of Langerhans in the pancreas to undergo expansion by cell division (Mammalian Phenotype Ontology, MP_0011819)
Genes: CADM1, MAPK14, MIR184, RIPPLY3

## abnormal short term object recognition memory
anomaly in the short-term memory for objects is established during the first few minutes after training (Mammalian Phenotype Ontology, MP_0002800)
Genes: CARF, DCDC2, KCNN2, SLC6A8, SYN2

## increased mammary fat pad weight
greater than average weight of the encapsulated adipose tissue associated with the mammary gland (Mammalian Phenotype Ontology, MP_0009296)
Genes: CYP19A1, ESR1

## abnormal urine corticosterone level
any change in the urine amount of the corticosteroid produced in the adrenal cortex that induces glycogen deposition and regulates sodium conservation and potassium secretion (Mammalian Phenotype Ontology, MP_0011548)
Genes: CRH, CYP11B2, PDE8B

## abnormal septum of telencephalon morphology
any structural anomaly of the gray matter structures of the telencephalon and limbic system in the brain; included is the cortical septal area, subcortical septal nuclei, and the septum pellucidum; however, many authorities consider the septal region to be made up of the septal area and the septal nuclei, but excluding the septum pellucidum (Mammalian Phenotype Ontology, MP_0012003)
Genes: HESX1

## abnormal large intestine placement
different location or arrangement of the large intestinal tract (Mammalian Phenotype Ontology, MP_0003284)
Genes: LEFTY2

## absence of nmda-mediated synaptic currents
absence of a measured amplitude, current density or duration of response to stimulation of NMDA receptors (Mammalian Phenotype Ontology, MP_0001901)
Genes: GRIN1, GRIN2B

## decreased ornithine carbamoyltransferase activity
reduced ability to catalyze the reaction: carbamoyl phosphate + L-ornithine = phosphate + L-citrulline (Mammalian Phenotype Ontology, MP_0011588)
Genes: OTC

## parathyroid gland hyperplasia
Genes: MEN1

## abnormal trophectoderm cell proliferation
Genes: CDC73, KAT8, KLF5, PTPN11, SMARCB1, ZNF830

## increased ectoderm apoptosis
increase in the number of ectoderm cells undergoing programmed cell death during development (Mammalian Phenotype Ontology, MP_0003895)
Genes: CHD8, DHX9, HNF4A, HTT, UGCG, VPS41

## impaired branching involved in preterminal bronchiole morphogenesis
partial or complete failure of the process in which the branched structure of the preterminal bronchioles are generated and organized (Mammalian Phenotype Ontology, MP_0011030)
Genes: FGF10, IGF2R

## absent pituitary gland
lack of the gland that is normally suspended from the base of the hypothalamus and which secretes somatotropins, prolactin, TSH (thyroid-stimulating hormone), gonadotropins, adrenal corticotropin (Mammalian Phenotype Ontology, MP_0005315)
Genes: DISP1, FGF10, NKX2-1, NOG, OTX2

## absent glossopharyngeal nerve
absence of the sensory and autonomic axons to the parotid gland, carotid body, posterior third of the tongue; the branchial motor component contains motor fibers that innervate muscles that elevate the pharynx and larynx, and the tympanic branch supplies parasympathetic fibers to the otic ganglion (Mammalian Phenotype Ontology, MP_0004570)
Genes: TCOF1

## abnormal adrenergic neuron morphology
any structural anomaly of the neurons which secrete norepinephrine as a neurotransmitter; adrenergic neurons are mostly sympathetic postganglionic nerves plus some within specific brainstem foci (Mammalian Phenotype Ontology, MP_0001026)
Genes: BDNF

## abnormal limb paddle morphology
any structural anomaly of the transient developing limb structure that develops from the limb bud; it is a dorsoventral flattening of the limb bud structure and develops into the foot plate (Mammalian Phenotype Ontology, MP_0011685)
Genes: WDR19

## aortic sinus aneurysm
Genes: FBN1

## increased anti-insulin autoantibody level
elevated level of antibodies to insulin present in the sera (Mammalian Phenotype Ontology, MP_0002869)
Genes: INS, NFKBIA, PTPN22, SYK

## pulmonary alveolar edema
an effusion of serous fluid into the pulmonary alveoli; usually caused by the movement of blood components through the pulmonary capillary walls as a result of a change in osmotic pressure, an increased permeability of the walls, or related factors (Mammalian Phenotype Ontology, MP_0010894)
Genes: AHR, CHD2, NOS3, PRDX6

## absent plasma cells
absence of the terminally differentiated, post-mitotic, short-lived cells of the B cell lineage devoted to producing large amounts of immunoglobulin (Mammalian Phenotype Ontology, MP_0008100)
Genes: CD4, IRF4, PRDM1

## abnormal circadian regulation of heart rate
anomaly in the process in which an organism modulates its heart rate at different values with a regularity of approximately 24 hours (Mammalian Phenotype Ontology, MP_0011021)
Genes: BMAL1, CLOCK, NPY2R, PTGS1, TPH2

## double outlet right ventricle, taussig bing type
a form of DORV in which blood from the left ventricle passes through a ventricular septal defect to the pulmonary artery, and blood from the right ventricle is directed to the aorta (Mammalian Phenotype Ontology, MP_0011668)
Genes: AP2B1, CCDC39, MEGF8

## increased igd level
greater than normal immunoglobulin class D level (Mammalian Phenotype Ontology, MP_0002496)
Genes: CD79B

## abnormal eccrine gland morphology
any structural anomaly of any exocrine gland whose secretions are excreted via exocytosis from secretory cells into an epithelial-walled duct or ducts and thence onto a bodily surface or into the lumen; the gland releases its product and no part of the gland is lost or damaged (Mammalian Phenotype Ontology, MP_0013544)
Genes: EDA, EDAR, EN1, TRAF6

## increased pre-pro b cell number
increased number of pro-B cells that are CD45R/B220-positive, CD43-positive, HSA-low, BP-1-negative and Ly6c-negative; this cell type is also described as being lin-negative, AA4-positive, Kit-positive, IL7Ra-positive and CD45R-positive (Mammalian Phenotype Ontology, MP_0011815)
Genes: FLT3

## ovary degeneration
a retrogressive impairment of function or destruction of one or both ovaries (Mammalian Phenotype Ontology, MP_0013236)
Genes: ATM, BRCA2, TERB1, MSH5, NBN, TP53

